microRNA set: MAGEA6
Species: Homo sapiens
Database: miEAA, miRTarBase mature

microRNAs (20):
- hsa-let-7a-5p
- hsa-let-7b-5p
- hsa-let-7c-5p
- hsa-let-7d-5p
- hsa-let-7e-5p
- hsa-let-7f-5p
- hsa-let-7g-5p
- hsa-let-7i-5p
- hsa-miR-153-3p
- hsa-miR-202-3p
- hsa-miR-31-5p
- hsa-miR-34a-5p
- hsa-miR-3680-3p
- hsa-miR-4458
- hsa-miR-448
- hsa-miR-4500
- hsa-miR-4775
- hsa-miR-590-3p
- hsa-miR-624-3p
- hsa-miR-98-5p
